Organism: Sus scrofa
Source: miEAA, miRTarBase mature

microRNAs (1):
ssc-miR-7134-3p

microRNA set: MARK4
